# U1

Organism: Mus musculus
Source: miEAA, NPInter mature

microRNAs (3):
- mmu-miR-15b-5p
- mmu-miR-1949
- mmu-miR-6240
